Organism: Homo sapiens
Source: ChEA3 tissue library, osteoblast
Content: genes co-expressed with the factor in samples of this tissue

Co-expressed genes (299):
AMMECR1L DESI2 DUSP8 EDIL3 VCPKMT ZNF649 SGPL1 CPE IREB2 ZNF146 PHLDB2 GALNT10 PALLD METTL4 TMEM41A NACAD WNK3 HIPK1 TRIM62 SLC38A1 PABPC4L TRAF5 PPP1R15B PPM1E DRD1
SPARC ARHGAP42 CCDC126 ASNS ACTR2 LRRC4C DCAF12 AFAP1 RANBP17 ZC3H7A PAFAH1B1 PAK2 KMT5B CTNNA3 ST6GAL1 FYTTD1 PRICKLE1 DHX36 CD101 FAR1 WAC FHL1 CDV3 RAP1GDS1 MTHFD1L
DGKD PRR5L CELSR2 STX12 ZNF45 NHSL2 ZFP69B IGLV5-52 GAREM1 MARS1 PALM WDR82 PPP3CB SMIM13 FZD6 DACT1 C5orf24 PIK3C2B PPP2R2A FNBP1L ZIC4 MFAP3 ZNF416 IL26 SMARCA1
TGFBR1 INSYN1 TDG PSAT1 ABHD13 MTNAP1 WASF1 BCL9 AFF3 RC3H2 BLMH OCRL PITX2 USP14 PPP2CB TIAL1 RP11-835E18.4 SEPTIN2 SMC5 AASDHPPT IGSF3 PARVA OTUD4 KRAS LIG4
PITPNB PTGFRN PLEKHG1 ADNP CDC42EP1 PPP1R8 ATAD1 DPYSL3 RANBP6 KIF1B FOXJ2 ALDH1B1 DUSP16 CASTOR1 SLC37A3 ZNF778 EIF4ENIF1 MRTFA RP1-130H16.18 YTHDF2 YWHAG TET3 LSM11 ZSCAN21 ARHGEF2
PSD2 USP46 STRAP ZNF821 CDK15 ALG6 SS18L1 ZBTB18 FAM168B MCU ZDHHC17 UBE2H HCN2 ZSCAN32 SLC1A4 ZBED3 MAP3K7CL ADSS2 ZNF597 ARMC2 ZNF614 SNX4 KPNA3 RAB9B XXYLT1
GALNT17 VAPB SOX11 STK38L CRY1 ZNF30 ZNF154 SEMA3D ATL1 QKI SH3GLB1 ELMOD2 PLS3 EFNA4 MEX3A TUFT1 RNF19A ZNF420 TES H2BW2 PDIK1L CNN3 PHACTR4 GLIPR2 MTMR6
RDX HERC2P10 C22orf23 RAB14 DAAM1 ABRAXAS2 PTP4A1 ATXN1L EOGT MICAL2 BGN ZSCAN9 LANCL1 ALKBH8 PPP3R1 XKR6 OSBPL11 EIF1 ZNF582 PAPSS1 CCN2 TMEM168 ZNF34 NCOA7 LSM14A
LATS1 FAN1 SEC63 WDFY1 PCSK7 RHOJ TENM2 OTUD6B TUBA1A PPM1B SLAIN2 KIF5B PAPOLA AZIN1 LDLRAD4 PGM3 PRKACB PXDN SETD2 TOR1B GLI1 NPAS3 DKKL1 FSTL1 RAB18
CALM2 ZCCHC18 SCYL2 ODR4 MTMR9 ZBTB5 HMG20A ARHGAP28 CCNJ CILK1 FCF1P2 LEPROTL1 TRMT13 ALPL SRSF9P1 CYYR1 CUL3 SUN1 VCL EIF3J NECTIN1 IPO8 CMTM2 CCDC47 GBP1
BMP1 ZMYND11 GLYAT KLHL20 CALD1 ZHX1 PDPK1 SOBP TMEM167B TAGLN BAMBI XBP1 POSTN OXSR1 RP11-420L9.2 UBTD2 CTC-459F4.6 TNFAIP1 MBLAC2 FBXW11 TASOR2 SLC22A16 ATXN7L3B ROR1 RP11-2C24.9
SAMD14 ZNF561 THBS2 MMGT1 XPNPEP1 CARM1LP MAGED2 PPP2R5E COL5A2 AKIRIN1 ABC7-42404400C24.1 PCDHB15 MARCHF6 ASIC1 RNF41 AC068134.10 ENO4 RP1-272E8.1 ADAM22 ANKFN1 TSTD2 TUBB2B GLUD1P3 ANKRD52

Transcription factor: PKNOX2 (PBX/knotted 1 homeobox 2)
